GO term: platelet morphogenesis
Species: Mus musculus
Database: Gene Ontology annotations
Description: Generation and organization of a platelet, a non-nucleated disk-shaped cell formed by extrusion from megakaryocytes, found in the blood of all mammals, and mainly involved in blood coagulation.
Identifier: GO:0036344
Parent terms: is a cell morphogenesis
Child terms with annotated genes: platelet formation (22)
Aspect: biological process
Evidence codes: IEA electronic annotation; IMP mutant phenotype; ISO sequence orthology

Genes annotated directly (3):
- Actn1 (actinin, alpha 1): involved in, IEA; ISO
- Bap1 (Brca1 associated protein 1): involved in, IMP PMID:22878500
- C1galt1c1 (C1GALT1-specific chaperone 1): acts upstream of or within, IMP PMID:22988088

Further genes annotated to more specific terms (21):
- Cib1 (calcium and integrin binding 1)
- Clec1b (C-type lectin domain family 1, member b)
- Ep300 (E1A binding protein p300)
- Gata1 (GATA binding protein 1)
- Mef2c (myocyte enhancer factor 2C)
- Mfap2 (microfibrillar-associated protein 2)
- Mpig6b (megakaryocyte and platelet inhibitory receptor G6b)
- Mpl (Mpl proto-oncogene, thrombopoietin receptor)
- Myh9 (myosin, heavy polypeptide 9, non-muscle)
- Nbeal2 (neurobeachin-like 2)
- Ptpn11 (protein tyrosine phosphatase, non-receptor type 11)
- Ptpn6 (protein tyrosine phosphatase, non-receptor type 6)
- Ptprj (protein tyrosine phosphatase receptor type J)
- Srf (serum response factor)
- Tal1 (T cell acute lymphocytic leukemia 1)
- Tpm4 (tropomyosin 4)
- Tubb1 (tubulin, beta 1 class VI)
- Vps33a (VPS33A CORVET/HOPS core subunit)
- Wdr1 (WD repeat domain 1)
- Zfp385a (zinc finger protein 385A)
- Zfpm1 (zinc finger protein, multitype 1)
